Organism: Rattus norvegicus
Source: Alliance of Genome Resources disease annotations
Evidence codes: IEA electronic annotation

Associated genes (1):
- Cfap300 (cilia and flagella associated protein 300): implicated via orthology, IEA based on CFAP300 (Hsa)

Disease: primary ciliary dyskinesia 38
A primary ciliary dyskinesia characterized by significant loss of both the inner and outer dynein arms, chronic airway disease, recurrent sinopulmonary infections, and laterality defects in about half of patients that has material basis in homozygous or compound heterozygous mutation in the CFAP300 gene on chromosome 11q22.1.
Identifier: DOID:0111852
Synonyms: CFAP300-RELATED CONDITION; CILD38; primary ciliary dyskinesia 38 with or without situs inversus
Parent terms: is a autosomal recessive disease; is a primary ciliary dyskinesia
